# fructose-1,6-bisphosphatase deficiency

Organism: Rattus norvegicus
Source: Rat Genome Database disease ontology annotations
Evidence codes: ISO sequence orthology

A carbohydrate metabolic disorder that has material basis in a deficiency of fructose-1,6-bisphosphatase resulting in hypoglycemia and metabolic acidosis on fasting due to insufficient fructose bisphosphatase for gluconeogenesis.

Genes annotated directly (2):
- Aldob (aldolase, fructose-bisphosphate B): ISO from ClinVar PMID:10024431; ISO from ClinVar PMID:25741868
- Fbp1 (fructose-bisphosphatase 1): ISO from OMIM; ISO from ClinVar PMID:10234608; ISO from ClinVar PMID:11286391; 2 more

Identifier: DOID:5204
Synonyms: autosomal recessive fructose 1,6-diphosphatase deficiency; Baker-Winegrad disease; FBP1D; fructose-1,6-bisphosphatase deficiencies; fructose-1,6-diphosphatase deficiencies; fructose-1,6-diphosphatase deficiency
Parent terms: is a carbohydrate metabolic disorder; is a Fructose Metabolism, Inborn Errors
